Organism: Rattus norvegicus
Source: miRecords validated targets

Validated targets (1):
- Hnrnpk (heterogeneous nuclear ribonucleoprotein K): PMID 18230805

microRNA: rno-miR-450a
